# ABplapaa

Organism: Caenorhabditis elegans
Source: WormBase anatomy annotations

embryonic cell

Genes expressed here (6):
- hcp-3 (Histone H3-like centromeric protein hcp-3): uncertain, WBPaper00005281
- cnd-1 (Neurogenic differentiation factor 1): WBPaper00040986; WBPaper00031983
- egl-18 (Putative transcription factor egl-18): WBPaper00004833
- hlh-2 (Helix-loop-helix protein hlh-2): WBPaper00002826
- elt-6 (Transcription factor elt-6): WBPaper00004833
- ten-1 (EGF-like domain-containing protein;Teneurin-1;Tox-GHH domain-containing protein): WBPaper00025239

Genes expressed here: WBPaper00040986 (27):
attf-2, pes-1, hlh-26, swsn-7, skr-8, aptf-4, F16B12.6, lsy-27, tbx-11, isw-1, saeg-2, lin-13, B0310.2, mml-1, fkh-4, myrf-2, mep-1, sdz-28, nhr-25, ref-1, die-1, tlp-1, sdc-2, egl-27, irx-1,
hsp-3, ZK185.1

Identifier: WBbt:0006730
Parent terms: is a embryonic cell
